Organism: Rattus norvegicus
Source: Gene Ontology annotations
Aspect: biological process
Evidence codes: IBA biological aspect of ancestor; IDA direct assay; IEA electronic annotation; IMP mutant phenotype; ISO sequence orthology; ISS sequence or structural similarity

Genes annotated directly (22):
- Inpp5f (inositol polyphosphate-5-phosphatase F): involved in, IEA; ISO
- Snap91 (synaptosome associated protein 91): involved in, IMP PMID:11756460; IEA; IBA
- Fcho2 (FCH and mu domain containing endocytic adaptor 2): involved in, ISS; IBA; IEA; ISO
- Epn1 (Epsin 1): involved in, IMP PMID:11756460; IBA
- Ap2a1 (adaptor related protein complex 2 subunit alpha 1): involved in, IEA; ISO
- Vamp2 (vesicle-associated membrane protein 2): involved in, IMP PMID:23699527
- Magi2 (membrane associated guanylate kinase, WW and PDZ domain containing 2): involved in, ISS; ISO
- Ap2a2 (adaptor related protein complex 2 subunit alpha 2): involved in, IEA; ISS; IBA; ISO
- Ap2b1 (adaptor related protein complex 2 subunit beta 1): involved in, IBA; IEA; ISO
- Canx (calnexin): involved in, ISS; ISO
- Snap25 (synaptosome associated protein 25): involved in, IMP PMID:23699527
- Gpr107 (G protein-coupled receptor 107): acts upstream of or within, ISO | involved in, IBA
- Picalm (phosphatidylinositol binding clathrin assembly protein): involved in, IEA; ISS; IBA; ISO
- Lmbrd1 (LMBR1 domain containing 1): involved in, ISS; ISO
- Ap2s1 (adaptor related protein complex 2 subunit sigma 1): involved in, IEA
- Ap2m1 (adaptor related protein complex 2 subunit mu 1): involved in, IBA; IEA; ISO
- Gak (cyclin G associated kinase): acts upstream of or within, ISO | involved in, ISS; IBA; ISO
- Sgip1 (SH3GL interacting endocytic adaptor 1): involved in, IEA
- Dll1 (delta like canonical Notch ligand 1): involved in, IDA PMID:22658936
- Fchsd2 (FCH and double SH3 domains 2): involved in, IBA; ISO
- Fnbp1l (formin binding protein 1-like): involved in, IBA; ISO
- Fcho1 (FCH and mu domain containing endocytic adaptor 1): involved in, IBA; IEA; ISO

Genes annotated directly: involved in, ISO (6):
Arhgef37, Cltc, Dnajc6, Scyl2, Siglec1, Slc9b2

Genes annotated directly: involved in, IBA (8):
Clta Cltb Epn2 Epn3 Gas7 Mycbpap Ston1 Ston2

Further genes annotated to more specific terms (7):
AABR07048992.1, Dnm1, Haus8l2, Hspa8, Itga4, Itsn1, Synj1

GO term: clathrin-dependent endocytosis
An endocytosis process that begins when material is taken up into clathrin-coated pits, which then pinch off to form clathrin-coated endocytic vesicles.
Identifier: GO:0072583
Synonyms: clathrin coated pit-dependent endocytosis; clathrin-mediated endocytosis; CME
Parent terms: is a receptor-mediated endocytosis
Child terms with annotated genes: clathrin coat disassembly (7); clathrin-dependent endocytosis of virus by host cell (1); clathrin coat assembly involved in endocytosis (1); clathrin-dependent synaptic vesicle endocytosis (1); clathrin-dependent extracellular exosome endocytosis (1)
